PD139782
Homo sapiens, Probes & Drugs

Targets (35):
- STK3 (serine/threonine kinase 3): covalent
- FGFR2 (fibroblast growth factor receptor 2): covalent
- FLT4 (fms related receptor tyrosine kinase 4): covalent
- BRAF (B-Raf proto-oncogene, serine/threonine kinase): covalent
- KDR (kinase insert domain receptor): covalent
- GAK (cyclin G associated kinase): covalent
- ABL1 (ABL proto-oncogene 1, non-receptor tyrosine kinase): covalent
- LCK (LCK proto-oncogene, Src family tyrosine kinase): covalent
- MAPK8 (mitogen-activated protein kinase 8): covalent
- MARK2 (microtubule affinity regulating kinase 2): covalent
- FES (FES proto-oncogene, tyrosine kinase): covalent
- PDGFRA (platelet derived growth factor receptor alpha): covalent; biochemical pActivity 5.97
- LYN (LYN proto-oncogene, Src family tyrosine kinase): covalent
- FGFR3 (fibroblast growth factor receptor 3): covalent
- CAMKK1 (calcium/calmodulin dependent protein kinase kinase 1): covalent
- DDR1 (discoidin domain receptor tyrosine kinase 1): covalent
- FER (FER tyrosine kinase): covalent
- STK17A (serine/threonine kinase 17a): covalent
- FGFR4 (fibroblast growth factor receptor 4): covalent
- PITPNM1 (phosphatidylinositol transfer protein membrane associated 1): covalent
- MAPK10 (mitogen-activated protein kinase 10): covalent
- EPHA8 (EPH receptor A8): covalent
- FLT1 (fms related receptor tyrosine kinase 1): covalent
- JAK3 (Janus kinase 3): covalent
- CSF1R (colony stimulating factor 1 receptor): covalent
- MAPK9 (mitogen-activated protein kinase 9): covalent
- KIT (KIT proto-oncogene, receptor tyrosine kinase): covalent; biochemical pActivity 6.1
- FLT3 (fms related receptor tyrosine kinase 3): covalent
- DDR2 (discoidin domain receptor tyrosine kinase 2): covalent
- BTK (Bruton tyrosine kinase): covalent
- PDGFRB (platelet derived growth factor receptor beta): covalent
- CDKL1 (cyclin dependent kinase like 1): covalent
- ABL2 (ABL proto-oncogene 2, non-receptor tyrosine kinase): covalent
- FGFR1 (fibroblast growth factor receptor 1): covalent
- CAMKK2 (calcium/calmodulin dependent protein kinase kinase 2): covalent
